cfa-miR-34b
Canis lupus familiaris, miRDB v6.0

Method: targets predicted by MirTarget, scored from 50 to 100; a score above 80 is most likely real

Predicted targets, score 80 to 90 (53):
ACP5, AHCYL2, ASIC2, BLTP2, CDH13, CDH9, CPLX2, CTNND2, ELMOD1, FLOT2, FUT8, GABRA3, GMFB, GPATCH2L, HNF1A, HS1BP3, INPP5K, ITCH, JADE2, KIAA1217, KLHL4, LHX2, LMAN1, MAP2K1, METAP1,
MGAT4A, PDGFRA, PLAG1, POGZ, PPFIA1, RASGEF1C, RRAS, SAR1A, SDK1, SGPP1, SHKBP1, SLC6A1, SMIM15, STK10, STRN3, TAF5, TANC2, TFCP2L1, TMEM255A, TOB2, TSN, TTC19, UBP1, YKT6, ZNF281,
ZNF385D, ZNF644, ZSWIM7

Predicted targets, score 90 to 100 (27):
- ACSM5 (acyl-CoA synthetase medium chain family member 5)
- ASCL1 (achaete-scute family bHLH transcription factor 1)
- ATP2B4 (ATPase plasma membrane Ca2+ transporting 4)
- CAMTA1 (calmodulin binding transcription activator 1)
- CUEDC1 (CUE domain containing 1)
- F2RL2 (coagulation factor II thrombin receptor like 2)
- FAM76A (family with sequence similarity 76 member A)
- FGD6 (FYVE, RhoGEF and PH domain containing 6)
- FKBP1B (FKBP prolyl isomerase 1B)
- HCN3 (hyperpolarization activated cyclic nucleotide gated potassium channel 3)
- IQGAP3 (IQ motif containing GTPase activating protein 3)
- LEF1 (lymphoid enhancer binding factor 1)
- MDM4 (MDM4 regulator of p53)
- MET (MET proto-oncogene, receptor tyrosine kinase)
- MTCL2 (microtubule crosslinking factor 2)
- NAV1 (neuron navigator 1)
- NAV3 (neuron navigator 3)
- NUMBL (NUMB like endocytic adaptor protein)
- PACS1 (phosphofurin acidic cluster sorting protein 1)
- PKP4 (plakophilin 4)
- PNOC (prepronociceptin)
- RAB43 (RAB43, member RAS oncogene family)
- SATB2 (SATB homeobox 2)
- SCN2B (sodium voltage-gated channel beta subunit 2)
- SNTB2 (syntrophin beta 2)
- UCN2 (urocortin 2)
- VAT1 (vesicle amine transport 1)

Transcript models since retired from RefSeq, score 80 or more (143):
XM_014121754, XM_005626063, XM_005624237, XM_005622733, XM_014111896, XM_005618873, XM_005627425, XM_003435468, XM_005621483, XM_005621948, XM_014121757, XM_014111895, XM_539696, XM_014119347, XM_014117610, XM_014113893, XM_005623196, XM_014116532, XM_005619188, XM_014120267, XM_547000, XM_014116755, XM_005638154, XM_848173, XM_014122152,
XM_005624945, XM_014111221, XM_005618872, XM_014116793, XM_533910, XM_014118028, XM_014117608, XM_005620964, XM_005621942, XM_845104, XM_844550, XM_005626549, XM_005640148, XM_014114847, XM_005623192, XM_005628337, XM_005632845, XM_014113891, XM_005624234, XM_005627424, XM_531667, XM_014122150, XM_005615393, XM_540493, XM_844277,
XM_014117609, XM_014120245, XM_014108453, XM_548068, XM_542141, XM_005627034, XM_014115654, XM_014113452, XM_005617055, XM_014116117, XM_014117606, XM_005623195, XM_005627039, XM_005623186, XM_005618871, XM_014122151, XM_014115656, XM_005622275, XM_005641699, XM_014110036, XM_014113453, XM_014111897, XM_005621481, XM_005623187, XM_005631051,
XM_014119805, XM_014109892, XM_005627035, XM_014117607, XM_005632085, XM_014120275, XM_005637280, XM_014114417, XM_005623191, XM_005639502, XM_014122154, XM_005640927, XM_863319, XM_014109749, XM_005623193, XM_014121742, XM_014122736, XM_014113895, XM_014110482, XM_014121728, XM_005623729, XM_014122069, XM_014121726, XM_014116533, XM_014106742,
XM_535151, XM_005621146, XM_014111109, XM_531939, XM_014111107, XM_005629178, XM_014113221, XM_844699, XM_005627037, XM_014106957, XM_005640199, XM_005623188, XM_005631052, XM_005628338, XM_014119351, XM_005615681, XM_005624238, XM_005625596, XM_014119513, XM_005621945, XM_005630146, XM_005621479, XM_014116116, XM_014111898, XM_014112623,
XM_005624236, XM_003435469, XM_014109277, XM_014116396, XM_005615394, XM_014107005, XM_014121733, XM_005622734, XM_014118027, XM_548883, XM_005623190, XM_014114845, XM_014111894, XM_014115655, XM_005627795, XM_843488, XM_014110418, XM_014121740
